Organism: Mus musculus
Source: MSigDB 2026.2.Mm, GO biological process

Members (892):
4930447C04Rik, 4931406C07Rik, Aars1, Abcc1, Abl1, Abraxas1, Acd, Acer2, Ackr3, Actb, Actl6a, Actl6b, Actr2, Actr5, Actr8, Adprs, Aen, Aff1, Ager, Aim2, Akt1, Aktip, Alkbh1, Alkbh2, Alkbh3,
Alkbh7, Alkbh8, Ankle1, Ankrd1, Ap5s1, Ap5z1, Apbb1, Apc, Apex1, Apex2, Aplf, Aptx, Arid1a, Arid2, Armt1, Ascc3, Asf1a, Ash2l, Aste1, Atad3a, Atad5, Atf2, Atm, Atr, Atrip,
Atrx, Atxn7, Atxn7l3, Aunip, Axin2, Babam1, Babam2, Bach1, Bad, Bag6, Bak1, Banf1, Bard1, Batf, Bax, Baz1b, Bbc3, Bbs10, Bccip, Bcl2, Bcl2a1a, Bcl2a1d, Bcl2l1, Bcl2l10, Bcl2l11,
Bcl2l12, Bcl2l2, Bcl3, Bcl6, Bcl7a, Bcl7b, Bcl7c, Bclaf1, Bend2, Bid, Bivm, Blm, Bod1l, Bok, Brat1, Brca1, Brca2, Brcc3, Brcc3dc, Brd4, Brd7, Brd8, Brd9, Brip1, Brme1,
Brsk1, Btg2, C1qbp, Cables2, Casp2, Casp3, Casp9, Cbl, Cbx1, Cbx3, Cbx5, Cbx8, Ccar2, Ccdc117, Ccdc13, Ccnd1, Ccng1, Ccnk, Cd44, Cd74, Cdc14b, Cdc45, Cdc5l, Cdc5lrt8, Cdc5lrt9,
Cdc7, Cdca5, Cdip1, Cdk1, Cdk2, Cdk5, Cdk5rap3, Cdk6, Cdk9, Cdkn1a, Cdkn2a, Cdkn2aip, Cdkn2d, Cdkn3, Cebpg, Cenps, Cenpx, Cep63, Cetn2, Cgas, Chchd4, Chchd6, Chd1l, Chd2, Chd4,
Chek1, Chek2, Chrna4, Cib1, Cip2a, Clock, Clspn, Clu, Commd1, Cops3, Cradd, Creb3l1, Crebbp, Crip1, Cry1, Csnk2a1, Csnk2a2, Csprs, Ctc1, Ctla4, Ctps1, Cul4a, Cul4b, Cxcl12, Cyren,
D7Ertd443e, Dcaf1, Dclre1a, Dclre1b, Dclre1c, Dcun1d5, Ddb1, Ddb2, Ddias, Ddit4, Ddx1, Ddx11, Ddx5, Dek, Dele1, Dgcr8, Dgkz, Dhx9, Dmap1, Dmc1, Dna2, Dntt, Donson, Dot1l, Dpf1,
Dpf2, Dpf3, Dtl, Dtx3l, Dyrk1a, Dyrk2, Dyrk3, E2f1, E2f4, E2f7, Eef1e1, Eepd1, Egfr, Ei24, Eid3, Eif2ak4, Ell3, Elof1, Eme1, Eme2, Endod1, Endog, Eny2, Ep300, Ep400,
Epc1, Epc2, Epha2, Ercc1, Ercc2, Ercc3, Ercc4, Ercc5, Ercc6, Ercc6l, Ercc6l2, Ercc8, Esco2, Etaa1, Exd2, Exo1, Exo5, Eya1, Eya2, Eya3, Eya4, Faap100, Faap20, Faap24, Fam111a,
Fam168a, Fan1, Fanca, Fancb, Fancc, Fancd2, Fance, Fancf, Fancg, Fanci, Fancl, Fancm, Fbh1, Fbxo31, Fbxo4, Fbxo45, Fbxo5, Fbxw4, Fbxw7, Fem1b, Fen1, Fgf10, Fh1, Fignl1, Firrm,
Flywch1, Fmn2, Fmr1, Fnip2, Foxm1, Foxn3, Foxo1, Foxo3, Foxo4, Foxp1, Fto, Fus, Fzr1, Gadd45a, Gen1, Gfi1, Ggn, Gigyf2, Gins2, Gins4, Gm42742, Gnb1l, Gnl1, Grb2, Gtf2h1,
Gtf2h2, Gtf2h3, Gtf2h4, Gtf2h5, H2ac25, H2ax, Hdac10, Hdac3, Hdac9, Hdgfl2, Helb, Hells, Helq, Herc2, Hic1, Hinfp, Hipk1, Hipk2, Hltf, Hmces, Hmga1, Hmga2, Hmgb1, Hmgn1, Hmox1,
Hnrnpk, Hpf1, Hrob, Hsf1, Hsf2bp, Hspa1a, Htatsf1, Htra2, Hus1, Hus1b, Huwe1, Ier3, Iffo1, Ifi204, Ighmbp2, Ikbke, Ikbkg, Immp2l, Ing3, Ing4, Inip, Ino80, Ino80b, Ino80c, Ino80d,
Ints3, Ints7, Kash5, Kat2a, Kat2b, Kat5, Kat7, Kdm1a, Kdm2a, Kdm4d, Khdc3, Kif22, Kin, Klhl15, Kmt5a, Kmt5b, Kmt5c, Knl1, Lig1, Lig3, Lig4, Lmna, Lyn, Macrod1, Macrod2,
Macroh2a1, Mad2l2, Mael, Majin, Map3k20, Map3k7, Mapk1, Mapk14, Mapk15, Mapk3, Mapk8, Mapkapk2, Mapt, Marchf7, Marf1, Mastl, Mbd4, Mbtd1, Mbtps1, Mbtps2, Mc1r, Mcl1, Mcm10, Mcm2, Mcm3,
Mcm4, Mcm5, Mcm6, Mcm7, Mcm8, Mcm9, Mcmdc2, Mcrs1, Mdc1, Mdm2, Mdm4, Meaf6, Meiob, Meioc, Men1, Mettl3, Mgme1, Mgmt, Mif, Mlh1, Mlh3, Mlst8, Mms22l, Mnat1, Moap1,
Morc2a, Morc2b, Morf4l1, Morf4l2, Mpg, Mpnd, Mre11a, Mrgbp, Mrnip, Msh2, Msh3, Msh4, Msh5, Msh6, Msl2, Mta1, Mtch2, Mtor, Mtrex, Muc1, Mus81, Mutyh, Myc, Myo6, Nabp1,
Nabp2, Nacc2, Nbn, Ncoa6, Ndrg1, Ndufs6, Nedd4, Neil1, Neil2, Neil3, Nek1, Nek11, Nek4, Neurl4, Nfat5, Nfatc2, Nfatc4, Nfrkb, Nhej1, Nipbl, Nkx3-1, Nme3, Nop53, Npas2, Npm1,
Nrde2, Nscme3l, Nsd2, Nsmce1, Nsmce2, Nsmce3, Nsmce4a, Nthl1, Nucks1, Nudt16l1, Nuggc, Nupr1, Nupr2, Oard1, Ogg1, Ooep, Otub1, Otud4, Pak1, Palb2, Parg, Park7, Parp1, Parp10, Parp2,
Parp3, Parp9, Parpbp, Paxip1, Paxx, Pbrm1, Pcbp4, Pclaf, Pcna, Peli1, Phf1, Phf10, Phf13, Phlda3, Pias1, Pias4, Pidd1, Pierce1, Pif1, Pik3r1, Pla2r1, Plk1, Plk3, Plk5, Plscr1,
Pmaip1, Pml, Pms1, Pms2, Pnkp, Pnp, Pogz, Pola1, Polb, Pold1, Pold2, Pold3, Pold4, Poldip2, Pole, Pole2, Pole3, Polg, Polg2, Polh, Poli, Polk, Poll, Polm, Poln,
Polq, Polr2i, Pot1a, Pot1b, Ppm1d, Ppp1ca, Ppp1r10, Ppp2r5c, Ppp4c, Ppp4r2, Ppp4r3a, Ppp4r3b, Ppp4r3c1, Ppp4r3c2, Prap1, Prdm9, Primpol, Prkcd, Prkcg, Prkdc, Prmt1, Prpf19, Psen1, Psmd10, Psmd14,
Psme4, Ptpn11, Pttg1ip, Pwwp3a, Pycard, Rad1, Rad17, Rad18, Rad21, Rad21l, Rad23a, Rad23b, Rad50, Rad51, Rad51ap1, Rad51b, Rad51c, Rad51d, Rad52, Rad54b, Rad54l, Rad9a, Rad9b, Radx, Rassf1,
Rbbp5, Rbbp6, Rbbp8, Rbl2, Rbm24, Rbm38, Rbx1, Rec8, Recql, Recql4, Recql5, Rev1, Rev3l, Rexo4, Rfc1, Rfc2, Rfc3, Rfc4, Rfc5, Rfwd3, Rhno1, Rif1, Rint1, Riox1, Rmi1,
Rmi2, Rnaseh2a, Rnaseh2b, Rnaseh2c, Rnf126, Rnf138, Rnf168, Rnf169, Rnf4, Rnf8, Rpa1, Rpa2, Rpa3, Rpain, Rpl26, Rps27l, Rps3, Rps6ka6, Rptor, Rrm1, Rrm2, Rrm2b, Rtel1, Ruvbl1, Ruvbl2,
Samhd1, Sde2, Sem1, Senp2, Senp3, Sesn2, Setd2, Setd7, Setmar, Setx, Sf3b3, Sf3b5, Sfn, Sfpq, Sfr1, Sgf29, Sgk1, Shisa5, Shld1, Shld2, Shld3, Shprh, Sirt1, Sirt4, Sirt6,
Sirt7, Skil, Skp2, Slc39a13, Slc39a7, Slf1, Slf2, Slx1b, Slx4, Smarca2, Smarca4, Smarca5, Smarcad1, Smarcal1, Smarcb1, Smarcc1, Smarcc2, Smarcd1, Smarcd2, Smarcd3, Smarce1, Smc2, Smc4, Smc5, Smc6,
Smchd1, Smg1, Smug1, Smyd2, Snai1, Snai2, Snw1, Sod2, Sox4, Sp100, Spata22, Spdya, Spidr, Spindoc, Spire1, Spire2, Spo11, Spred1, Spred2, Sprtn, Steap3, Stk11, Stk19, Stk38, Stxbp4,
Supt20, Supt7l, Susd6, Suv39h1, Swi5, Swsap1, Sycp1, Sycp3, Syf2, Tada1, Tada2b, Tada3, Taf10, Taf12, Taf2, Taf4, Taf5, Taf5l, Taf6, Taf6l, Taf7, Taf9, Tank, Taok1, Taok2,
Taok3, Tdg, Tdp1, Tdp2, Terb1, Terb2, Terf2, Terf2ip, Tex12, Tex15, Tex264, Tfap4, Tfpt, Ticrr, Tigar, Timeless, Tipin, Tiprl, Tlk2, Tmem109, Tmem161a, Tnf, Tnfrsf1a, Tnfrsf1b, Tnks1bp1,
Tnp1, Tonsl, Top2a, Top2b, Top3a, Top3b, Topbp1, Topors, Tpt1, Traip, Trex1, Trex2, Triap1, Trim28, Trim32, Trim39, Trip12, Trip13, Trir, Trp53, Trp53bp1, Trp63, Trp73, Trpc2, Trrap,
Tsnax, Ttc5, Ttf2, Tti1, Twist1, Uaca, Uba1, Uba1y, Uba6, Uba7, Ube2a, Ube2b, Ube2e2, Ube2n, Ube2t, Ube2v1, Ube2v2, Ubqln4, Ubr5, Uchl3, Uchl4, Uchl5, Ufl1, Ugt1a1, Uimc1,
Ung, Upf1, Usp1, Usp10, Usp16, Usp22, Usp28, Usp3, Usp45, Usp47, Usp51, Usp7, Usp9x, Uvrag, Uvssa, Vav3, Vcp, Vcpip1, Vps72, Vrk1, Vrk2, Vrk3, Wac, Was, Wdhd1,
Wdr48, Wdr76, Wnt1, Wrap53, Wrn, Wrnip1, Xab2, Xiap, Xpa, Xpc, Xrcc1, Xrcc2, Xrcc3, Xrcc4, Xrcc5, Xrcc6, Xrn2, Yap1, Yeats4, Yju2, Yy1, Yy2, Zbtb1, Zbtb38, Zbtb4,
Zbtb40, Zbtb7a, Zc3h12a, Zcwpw1, Zdhhc16, Zdhhc20, Zfp365, Zfp385a, Zfp668, Zfp830, Zfyve26, Zgrf1, Zmpste24, Zmynd8, Znhit1, Zranb3, Zswim7

Gene list: GOBP_DNA_DAMAGE_RESPONSE
DNA damage response
Exact source: GO:0006974
